Organism: Homo sapiens
Source: KEA3, KinomeScan library
Content: kinases bound by a drug in KINOMEscan assays

Kinases bound (172):
ULK3, KIT, AAK1, RPS6KA4, HIPK2, HIPK1, NTRK3, FGFR2, AURKC, DSTYK, SYK, TAOK2, ROCK2, RPS6KA3, PRP4K, NUAK2, MARK4, JAK2, MET, GAK, STK33, SIK1, PLK1, TYK2, CAMK1D,
WEE2, MKNK2, PHKG1, NTRK1, PGFRB, JAK3, DMPK, RIOK1, ABL1, STK26, CHUK, STK17A, SBK1, MAST1, CAMK2A, PTK2B, MAP3K10, SIK2, MARK1, MELK, MAP3K19, TSSK1B, TNK1, PAK3, MAPK15,
ROCK1, CSF1R, MAP3K9, MARK3, KCC2D, STK11, M4K3, CDK15, NTRK2, MP2K1, MAP3K11, SRPK1, FLT3, LCK, PDPK1, NDR1, MAP3K3, CAMK2G, CAMKK2, SRPK3, SNRK, DCLK1, ITK, NUAK1, IRAK1,
MP2K2, JAK1, PLK4, TIE1, FGFR3, ERN1, IRAK4, PLK2, RET, ZAP70, PHKG2, AURKA, TBK1, KPCD3, RPS6KA6, DAPK2, MLCK, LRRK2, IKBKE, LATS2, NEK9, DYRK2, CAMK1G, FYN, NEK5,
PKNB, IRAK3, CDK4, AXL, FGR, MK09, DYRK1A, STK17B, CLK2, AURKB, CHEK1, NIM1K, MAP3K7, PIP5K1A, BMPR2, TAOK3, SGK3, RPS6KA1, RPS6KA5, CLK4, M4K1, PKN1, M3K12, CSNK2A1, CDK7,
HIPK3, CAMK2B, MP2K3, KPCT, MAP4K2, MINK1, MP2K5, CLK1, PRKX, KPCD1, CDKL1, MAP4K5, STK39, STK16, ANKK1, M3K2, PIP4K2B, TAOK1, WEE1, SRPK2, ULK2, DYRK1B, MERTK, DAPK1, PKN2,
DCLK3, MAP3K15, RPS6KA2, AMPK, DCLK2, SIK3, CIT, MAPK8, CDKL5, NEK7, KKCC1, GRK4, MAPK10, EIF2AK4, ULK1, PAK5, VRK2, BMP2K, KPCE, KPCD2, RIOK3, DAPK3

Set: MRT67307
